Organism: Mus musculus
Source: Mouse Genome Informatics, Mammalian Phenotype annotations of single-gene genotypes

Genes whose perturbation gives this phenotype (3):
- Cxxc5 (CXXC finger 5): Cxxc5<tm1Kych>/Cxxc5<tm1Kych> PMID:25633194
- Csf1 (colony stimulating factor 1 (macrophage)): Csf1<tm1.2Sabw>/Csf1<tm1.2Sabw> PMID:21958845
- Csf1r (colony stimulating factor 1 receptor): Csf1r<tm1Ers>/Csf1r<tm1Ers> PMID:15312244

Phenotype: abnormal osteocyte dendritic process morphology
any structural anomaly of the long, slender cytoplasmic processes by which mature osteocytes communicate with one another, receive mechanosensory signals and participate in the regulation of bone turnover; these processes radiate from the osteocyte cell body, run along narrow canaliculi, and are linked to other neighboring osteocytes processes by gap junctions, as well as to cytoplasmic processes of osteoblasts and bone lining cells on the bone surface
Identifier: MP:0030487
Synonyms: abnormal osteocyte cytoplasmic process morphology; abnormal osteocyte dendrite morphology; abnormal osteocyte process morphology
Parent terms: is a abnormal osteocyte morphology
